Gene list: ago1
Organism: Homo sapiens
Source: Harmonizome dataset GeneRIF Biological Term Annotations
Set type: biological term
Association: gene-biological term associations from literature-supported statements describing functions of genes
Measurement: association by literature curation
argonaute RISC catalytic component 1. This gene encodes a member of the Argonaute family of proteins which play a role in RNA interference. The encoded protein is highly basic, and contains a PAZ domain and a PIWI domain. It may interact with dicer1 and play a role in short-interfering-RNA-mediated gene silencing. This gene is located on chromosome 1 in a cluster of closely related family members including argonaute 3, and argonaute 4. [provided by RefSeq, Jul 2008] (NCBI Entrez Gene Database, 26523)

Genes (9):
AGO1, AGO2, AGO3, AGO4, DDX6, DGCR8, MOV10, PRKRA, TARBP1
